Organism: Mus musculus
Source: miEAA, GO Annotations indirect mature

microRNAs (364):
mmu-miR-466b-3p, mmu-miR-669h-3p, mmu-miR-1198-5p, mmu-miR-501-3p, mmu-miR-709, mmu-miR-3064-5p, mmu-miR-338-3p, mmu-miR-466c-3p, mmu-miR-3071-5p, mmu-miR-28c, mmu-miR-3473a, mmu-miR-466m-3p, mmu-miR-344f-3p, mmu-miR-467f, mmu-miR-10b-5p, mmu-miR-3470b, mmu-miR-503-5p, mmu-miR-452-3p, mmu-miR-376b-3p, mmu-miR-692, mmu-miR-136-5p, mmu-miR-5626-3p, mmu-miR-3095-5p, mmu-miR-3087-3p, mmu-miR-694,
mmu-miR-1943-5p, mmu-miR-3066-5p, mmu-miR-544-5p, mmu-miR-1949, mmu-miR-3106-5p, mmu-miR-511-5p, mmu-miR-290a-5p, mmu-miR-741-3p, mmu-miR-291a-3p, mmu-miR-1197-3p, mmu-miR-6380, mmu-miR-344e-3p, mmu-miR-343, mmu-miR-3067-5p, mmu-miR-10a-5p, mmu-miR-106a-5p, mmu-miR-294-3p, mmu-miR-335-3p, mmu-miR-3077-3p, mmu-miR-24-3p, mmu-miR-509-5p, mmu-miR-34c-5p, mmu-miR-466o-3p, mmu-miR-1264-3p, mmu-miR-140-5p,
mmu-miR-6998-3p, mmu-miR-142a-5p, mmu-miR-590-3p, mmu-let-7b-5p, mmu-miR-3095-3p, mmu-miR-199a-5p, mmu-miR-322-5p, mmu-miR-1907, mmu-miR-2861, mmu-miR-199b-3p, mmu-miR-16-5p, mmu-miR-1904, mmu-miR-466n-5p, mmu-miR-743b-3p, mmu-miR-345-3p, mmu-miR-511-3p, mmu-miR-804, mmu-miR-7085-3p, mmu-miR-3091-5p, mmu-miR-3069-3p, mmu-miR-539-5p, mmu-miR-449c-5p, mmu-miR-3110-5p, mmu-miR-3090-3p, mmu-miR-3473b,
mmu-miR-466a-5p, mmu-miR-149-5p, mmu-miR-151-3p, mmu-miR-505-3p, mmu-miR-493-3p, mmu-miR-23a-3p, mmu-miR-669b-5p, mmu-miR-1894-5p, mmu-miR-703, mmu-miR-135a-5p, mmu-miR-684, mmu-miR-3059-5p, mmu-miR-302b-3p, mmu-miR-1955-5p, mmu-miR-674-5p, mmu-miR-3110-3p, mmu-miR-107-3p, mmu-miR-3064-3p, mmu-miR-669o-3p, mmu-miR-129-2-3p, mmu-miR-101a-3p, mmu-miR-466k, mmu-miR-350-3p, mmu-miR-133a-3p, mmu-miR-3085-5p,
mmu-miR-185-5p, mmu-miR-5125, mmu-miR-882, mmu-miR-691, mmu-miR-100-3p, mmu-miR-5113, mmu-miR-31-5p, mmu-miR-3102-5p, mmu-miR-483-5p, mmu-miR-342-5p, mmu-miR-297a-5p, mmu-miR-3097-3p, mmu-miR-669k-3p, mmu-miR-126a-5p, mmu-miR-3082-5p, mmu-miR-143-3p, mmu-miR-467c-5p, mmu-miR-466d-5p, mmu-miR-697, mmu-miR-3057-5p, mmu-miR-466a-3p, mmu-miR-541-5p, mmu-miR-1298-5p, mmu-miR-466o-5p, mmu-miR-1927,
mmu-miR-340-5p, mmu-miR-3475-3p, mmu-miR-335-5p, mmu-miR-669d-5p, mmu-miR-3083-5p, mmu-miR-203-3p, mmu-miR-501-5p, mmu-miR-3963, mmu-miR-200a-3p, mmu-miR-669i, mmu-miR-1964-5p, mmu-miR-3072-3p, mmu-miR-495-3p, mmu-miR-15a-5p, mmu-miR-17-5p, mmu-miR-3103-3p, mmu-miR-453, mmu-miR-5128, mmu-miR-384-5p, mmu-miR-706, mmu-miR-3473d, mmu-miR-449a-5p, mmu-miR-26a-5p, mmu-miR-1946a, mmu-miR-879-5p,
mmu-miR-3969, mmu-miR-339-5p, mmu-miR-3471, mmu-miR-5130, mmu-miR-9-5p, mmu-miR-669a-3p, mmu-miR-3961, mmu-miR-29c-3p, mmu-miR-3069-5p, mmu-miR-105, mmu-miR-466l-5p, mmu-miR-883b-3p, mmu-miR-582-5p, mmu-miR-3079-5p, mmu-miR-7a-1-3p, mmu-miR-205-5p, mmu-miR-669m-5p, mmu-miR-592-5p, mmu-miR-148a-3p, mmu-miR-324-3p, mmu-miR-380-5p, mmu-miR-669n, mmu-miR-296-5p, mmu-miR-3093-3p, mmu-miR-129-1-3p,
mmu-miR-1930-5p, mmu-miR-693-5p, mmu-miR-449b, mmu-miR-125b-5p, mmu-miR-346-5p, mmu-miR-467g, mmu-miR-669j, mmu-miR-1896, mmu-miR-467d-5p, mmu-miR-665-3p, mmu-miR-377-3p, mmu-miR-1950, mmu-miR-30e-5p, mmu-miR-3098-3p, mmu-miR-291b-3p, mmu-miR-362-5p, mmu-miR-320-3p, mmu-miR-1903, mmu-miR-124-3p, mmu-miR-6940-3p, mmu-miR-33-5p, mmu-miR-208a-5p, mmu-miR-431-5p, mmu-miR-669a-5p, mmu-miR-1897-5p,
mmu-miR-323-3p, mmu-miR-5617-5p, mmu-miR-210-3p, mmu-miR-500-3p, mmu-miR-15b-5p, mmu-miR-20b-5p, mmu-miR-182-5p, mmu-miR-466i-3p, mmu-miR-129-5p, mmu-miR-106b-5p, mmu-miR-504-5p, mmu-miR-34a-5p, mmu-miR-3085-3p, mmu-miR-717, mmu-miR-214-3p, mmu-miR-672-3p, mmu-miR-466n-3p, mmu-miR-466h-5p, mmu-miR-5114, mmu-miR-30c-5p, mmu-miR-219a-5p, mmu-miR-466e-3p, mmu-miR-28a-5p, mmu-miR-139-5p, mmu-miR-3070-2-3p,
mmu-miR-7220-5p, mmu-miR-713, mmu-miR-200c-3p, mmu-miR-1194, mmu-miR-669l-5p, mmu-miR-3474, mmu-miR-1906, mmu-miR-369-3p, mmu-miR-532-5p, mmu-miR-17-3p, mmu-miR-200b-3p, mmu-miR-141-3p, mmu-miR-466q, mmu-miR-6901-3p, mmu-miR-297b-3p, mmu-miR-128-3p, mmu-miR-3070-3p, mmu-miR-20a-5p, mmu-miR-669m-3p, mmu-miR-363-5p, mmu-miR-3089-5p, mmu-miR-670-5p, mmu-miR-23b-3p, mmu-miR-132-3p, mmu-miR-876-5p,
mmu-miR-96-5p, mmu-miR-883a-3p, mmu-miR-5108, mmu-miR-351-5p, mmu-miR-302d-3p, mmu-miR-466d-3p, mmu-miR-327, mmu-miR-3109-3p, mmu-miR-374b-5p, mmu-miR-669f-5p, mmu-miR-466c-5p, mmu-miR-295-3p, mmu-miR-1258-5p, mmu-miR-27b-3p, mmu-miR-7a-5p, mmu-miR-686, mmu-miR-497a-5p, mmu-miR-3473c, mmu-miR-302a-3p, mmu-miR-466b-5p, mmu-miR-5101, mmu-miR-223-3p, mmu-miR-125a-3p, mmu-miR-3068-5p, mmu-miR-546,
mmu-miR-1b-5p, mmu-miR-7685-5p, mmu-miR-883b-5p, mmu-miR-712-5p, mmu-miR-298-5p, mmu-miR-466p-3p, mmu-miR-758-3p, mmu-miR-1192, mmu-miR-494-3p, mmu-miR-466i-5p, mmu-miR-30d-5p, mmu-miR-19b-3p, mmu-miR-544-3p, mmu-miR-669e-5p, mmu-miR-301b-3p, mmu-miR-26b-5p, mmu-miR-451a, mmu-miR-29b-3p, mmu-miR-669c-3p, mmu-miR-3065-5p, mmu-miR-743a-3p, mmu-miR-29a-3p, mmu-miR-292a-5p, mmu-miR-5135, mmu-miR-5133,
mmu-miR-425-5p, mmu-miR-683, mmu-miR-871-5p, mmu-miR-30a-5p, mmu-miR-7025-5p, mmu-miR-3084-3p, mmu-miR-28b, mmu-miR-206-3p, mmu-miR-195a-5p, mmu-miR-22-3p, mmu-miR-1966-5p, mmu-miR-134-5p, mmu-miR-145a-5p, mmu-miR-3113-5p, mmu-miR-759, mmu-miR-875-3p, mmu-miR-615-5p, mmu-miR-101b-3p, mmu-miR-466m-5p, mmu-miR-1187, mmu-miR-5104, mmu-miR-466e-5p, mmu-miR-186-5p, mmu-miR-466p-5p, mmu-miR-7a-2-3p,
mmu-miR-329-3p, mmu-miR-155-5p, mmu-miR-568, mmu-miR-466j, mmu-miR-7b-5p, mmu-miR-1934-5p, mmu-miR-5120, mmu-miR-5119, mmu-miR-1199-5p, mmu-miR-144-3p, mmu-miR-34b-5p, mmu-miR-410-3p, mmu-miR-1892, mmu-miR-875-5p, mmu-miR-466f-3p, mmu-miR-181a-5p, mmu-miR-5126, mmu-miR-669f-3p, mmu-miR-30b-5p, mmu-miR-7018-5p, mmu-miR-1a-3p, mmu-miR-125a-5p, mmu-miR-1195, mmu-miR-344d-3p, mmu-miR-1306-5p,
mmu-miR-669p-5p, mmu-miR-3086-5p, mmu-miR-1969, mmu-miR-1946b, mmu-miR-342-3p, mmu-miR-669a-3-3p, mmu-miR-687, mmu-miR-3112-5p, mmu-miR-362-3p, mmu-miR-122-5p, mmu-miR-93-5p, mmu-miR-448-3p, mmu-miR-190a-5p, mmu-miR-135b-5p

microRNA set: nuclear speck (GO:0016607)
